salivary gland development
Homo sapiens, miEAA, miRPathDB GO Biological process mature

microRNAs (10):
- hsa-miR-125b-5p
- hsa-miR-127-3p
- hsa-miR-133b
- hsa-miR-155-5p
- hsa-miR-200a-3p
- hsa-miR-223-3p
- hsa-miR-29b-3p
- hsa-miR-378b
- hsa-miR-422a
- hsa-miR-574-3p
